GOBP_INNER_MITOCHONDRIAL_MEMBRANE_ORGANIZATION
Mus musculus, MSigDB 2026.2.Mm, GO biological process

inner mitochondrial membrane organization

Exact source: GO:0007007

Members (44):
Samm50, Chchd3, Tmem11, Trmt10b, Micos13, Ghitm, Romo1, Maip1, Afg3l2, Chchd6, Timm13, Tafazzin, Micos10, Timm9, Cox18, Stard7, Adck1, Timm8a1, Dnajc11, Afg3l1, Immt, Gm45799, Letm1, Oxa1l, Pink1,
Micu1, Oma1, Chchd10, Agk, Fam210a, Apool, Timm10, Timm29, Slc25a46, Apoo, Tmem126a, Ndufa13, Cibar1, Myc, Timm22, Opa1, Uqcc3, Tomm70a, Bcs1l
